Organism: Macaca mulatta
Source: Gene Ontology annotations
Aspect: biological process
Evidence codes: IEA electronic annotation

Genes annotated directly (1):
- SMURF1 (SMAD specific E3 ubiquitin protein ligase 1): involved in, IEA

Further genes annotated to more specific terms (2):
ITGA6, ITGAM

GO term: ectoderm development
The process whose specific outcome is the progression of the ectoderm over time, from its formation to the mature structure. In animal embryos, the ectoderm is the outer germ layer of the embryo, formed during gastrulation.
Identifier: GO:0007398
Parent terms: is a tissue development; is a animal gross anatomical part developmental process
Child terms with annotated genes: ectodermal cell differentiation (2)
